Organism: Pseudomonas aeruginosa PAO1
Source: Gene Ontology annotations
Aspect: molecular function
Evidence codes: IBA biological aspect of ancestor; IEA electronic annotation

Genes annotated directly (2):
- PA1769 (phosphoenolpyruvate synthase regulatory protein): enables, IBA
- PA0588 (hypothetical protein): enables, IEA; IBA

Genes annotated directly: enables, IEA (8):
ubiB, stk1, ppkA, PA5008, PA3345, PA2502, PA0991, PA0033

Further genes annotated to more specific terms (74):
aceK, algZ, amgS, aruS, bfiS, bfmS, bphP, cbrA, chpA, copS, creC, eraS, ercS, ercS', fimL, fleS, gacS, kdpD, ladS, mifS, narX, ntrB, PA0065, PA0178, PA0486,
PA0600, PA0757, PA0930, PA0938, PA1158, PA1243, PA1336, PA1396, PA1438, PA1458, PA1611, PA1782, PA2177, PA2480, PA2524, PA2571, PA2583, PA2656, PA2727, PA2824, PA2882, PA3044, PA3078, PA3191, PA3206,
PA3271, PA3462, PA4036, PA4112, PA4380, PA4398, PA4780, PA4886, PA5165, PA5484, parS, pfeS, phoQ, phoR, pilS, pmrB, pprA, pslE, retS, rocS1, roxS, waaP, wspE, wzz

GO term: protein kinase activity
Catalysis of the phosphorylation of an amino acid residue in a protein, usually according to the reaction: a protein + ATP = a phosphoprotein + ADP.
Identifier: GO:0004672
Parent terms: is a kinase activity; is a phosphotransferase activity, alcohol group as acceptor; is a catalytic activity, acting on a protein
Child terms with annotated genes: protein histidine kinase activity (64); protein serine/threonine kinase activity (8); protein tyrosine kinase activity (5); histidine phosphotransfer kinase activity (12); protein serine kinase activity (2)
